Organism: Homo sapiens
Source: Rat Genome Database disease ontology annotations
Evidence codes: EXP inferred from experiment; IAGP association of genotype and phenotype; ISS sequence or structural similarity

Genes annotated directly (3):
- FGF23 (fibroblast growth factor 23): IAGP from ClinVar PMID:15590700; IAGP from ClinVar PMID:25326637
- GALNT3 (polypeptide N-acetylgalactosaminyltransferase 3): EXP from CTD; IAGP from ClinVar PMID:25741868; ISS from MouseDO
- KL (klotho): ISS from MouseDO

Disease: hyperphosphatemic familial tumoral calcinosis
A calcinosis characterized by autosomal recessive inheritance of elevated blood calcium levels and calcium phosphate crystals in cutaneous and subcutaneous tissues that has material basis in mutation in the GALNT3 gene, the FGF23 gene, or the KL gene.
Identifier: DOID:0111063
Synonyms: cortical hyperostosis with hyperphosphatemia; familial hyperphosphatemic tumoral calcinosis/hyperphosphatemic hyperostosis syndrome; familial Teutschlaender disease; HFTC; HHS; hypercalcemic tumoral calcinosis
Parent terms: is a hyperphosphatemia; is a autosomal recessive disease; is a calcinosis; is a inherited metabolic disorder
Child terms with annotated genes: Hyperphosphatemic Familial Tumoral Calcinosis 3 (1); Hyperphosphatemic Familial Tumoral Calcinosis 2 (1); Hyperphosphatemic Familial Tumoral Calcinosis 1 (3)
